# Intestinal Carcinoid Tumors

Organism: Rattus norvegicus
Source: Rat Genome Database disease ontology annotations
Evidence codes: ISO sequence orthology

Genes annotated directly (1):
- Nap1l1 (nucleosome assembly protein 1-like 1): ISO PMID:16424981

Identifier: DOID:9004109
Parent terms: is a Intestinal Neoplasms; is a Carcinoid Tumor
